Organism: Homo sapiens
Source: Enrichr library ENCODE TF ChIP-seq 2015 (part 1 of 2)
Set type: target genes near binding peaks of a transcription factor in ChIP experiments
Resource: http://genome.ucsc.edu/ENCODE/downloads.html

Genes (6260):
COPE ARL6IP4 LIPT1 KLHL17 NUP188 POLR2G NENF BACE1 SLC25A6 H6PD CNKSR1 STAT1 TIMMDC1 FKBP1A PPP1R13L DHX30 SPNS1 RAD21L1 BAG3 MRGBP ARMC9 MSX1 HYPK PIN1 LOC100506023
SIGMAR1 PYGO2 ADPGK CNKSR3 WARS2 MTIF2 LOC100499467 CCSER2 TRMT10B LOC554206 H2AC12 TNKS TWF2 SRP68 FAM174A LINC00526 MRPS24 ATP5F1D LOC100289361 GNPAT FAM131A ENDOG USP20 CNNM2 PPIH
LCLAT1 ZC2HC1C WDFY3 SNORD30 TSN CCL20 GPR157 MTMR9 MIR1181 METTL23 ABCB4 PPIL2 PRR13 ITFG2 TP53INP2 BLOC1S6 GPBP1 MAN2B2 GLYCTK TENT5A TMEM62 NXPE3 IP6K1 FAM220A SMIM20
PCYT1A FPGT-TNNI3K RTN3 SNORD109B UBFD1 C4orf33 GATA4 HSCB ATG14 SPATA20 RSAD1 MMP15 SCPEP1 THAP7 FDFT1 CAPZA1 MRTFB ANP32A DOCK4 CIP2A PSAT1 ZNF627 FSTL3 APOF EXO5
NDUFB9 SRR TMC4 CNOT10 DYNLT3 LMNTD2 FAU ZNF333 ARIH2 LOC100289341 SLC25A4 TRIP12 RHBDD3 FHIT SPATA7 ST6GALNAC4 ARAP2 RNF139 HSPG2 MRPL50 PELI1 DORIP1 BRF1 RPS20 ZNF468
SERPINB9 LRRIQ3 AGAP1 GLMN TM6SF2 ZBED5 FLYWCH1 RSPH3 DNMBP ZCCHC9 GOLGA3 YWHAQ ZFP37 HEATR5A GOLGA2P10 PDS5A RB1 AKR1C1 LOC646903 IFT88 MYO5A ILF3 LOC652276 SLC33A1 MRPS16
MIR3175 UTP25 ATXN7L2 PHKG2 MTFR1 NF1 LOC389906 FGG CHD1L ZFAND4 GLG1 ALG8 PCNP FKBP1B IER3 ACTG1 FARSB GPATCH4 EMID1 RTL8C PSMG1 NUP93 LOC100499484 ARHGAP18 MIR1307
PLEKHO2 SNX5 MRPS10 FMR1 AIFM1 FECH EEF1G TMEM201 GLOD4 COA1 DCP1A NSMCE1 RAB11A FRG1BP JOSD2 ING3 TMEM53 COX4I1 ZNF222 OST4 MKNK2 PCDHB2 ACTR3 JPX NEMP1
GYG2P1 LOC100506207 ZNF510 ZNF526 LCMT1 EMC4 CCDC15 AP1S3 DEPDC1 ANKRD54 CRK RPL35 POFUT1 ISOC1 DDX19A KIF18B SNRNP48 PEX14 LOC93622 H2BC7 H2BC12 RNASEH1-DT ZNF546 ABTB1 KANK4
LOC200772 DAGLB SRP72 ZBTB3 ALG1 NARS1 ANO6 FBXO46 SCN1B SNRPE C9orf78 METTL18 CAMKMT SNHG6 GARRE1 VSIG10 MED17 LEPROT GID4 ATP5F1E ATG4C PGS1 CASP8 CYP3A43 NKAPD1
RFXAP SAP30L-AS1 ANXA5 PIP5K1A NIF3L1 TMEM115 CASTOR3P CTU1 VPS16 INKA2 BRPF1 RHOT2 AMZ2P1 ORC5 PRMT7 MECR TMX2 LYAR CAMSAP1 TOR1B FAM156A KCNK5 SEC61B PCSK1N TBL2
CEP57L1 PLK3 FAM3C ARPC2 TRAP1 GTF2B CPD SHC1 PTPN9 SLC7A5P2 TMEM50B NAA38 COPG1 PILRB GAS8-AS1 MRFAP1L1 MIR4649 MGME1 ESS2 RNF34 ARL6IP1 BACC1 MED22 RSU1 TBC1D13
GABARAP CERS6 SYNE2 CITED4 FKBPL E2F4 ARL6IP5 PXDC1 SLC25A30 NDUFB4 RIT1 DBR1 DNAJC10 RNF6 NTAQ1 DICER1-AS1 CAMK2N1 PEX26 UBOX5 TNFSF9 KIF21A RBM26-AS1 LOC100506713 TXNIP TBXAS1
FBXL2 JPT2 EXOC4 MRPS7 SYNJ1 GALNT6 PCGF3 ZNF275 PPP3CA IMMP1L MAPK3 ANKRD50 FBXO45 MRPS9 SDCBP2 SNORD82 AP3S1 EMD MIR4658 TRMT2A DNAJC14 RRAGC DUS4L ZNF354A BRCA2
MITD1 KDM5C MYO5B BRAF RPAP2 ABCA15P LOC100134229 LOC148189 NMD3 ERBB2 SLC35B2 TSFM GIN1 SPRYD3 ERCC6L2 POLR3K METAP2 PYGB PCSK7 GTF2A1 PGGT1B EPG5 HEATR1 SLC66A1 COMMD2
RMND5B HIVEP2 LNPEP PALS2 CNEP1R1 FHL3 KNTC1 LUC7L3 UBA1 WASL CCDC77 SARAF TM9SF2 NDUFA7 KIF16B DLX2 SAAL1 WBP1L SMARCA2 PTPN18 KHNYN KITLG AAGAB C9orf163 NRN1L
KDM5A RIPK2 CTNS DKK1 ZNHIT6 TCIM ARVCF INTS3 TSR1 STAT2 GUSBP1 HDAC4 OGFOD1 CAPN10 LYSMD4 EGR1 GOLT1A RASD1 UNC50 MYO1D LSM12 PCMT1 ECD PTPN6 FAF1
FAM161B GTF2F2 SUSD2 MAP2K2 INPP5J HMGA1 CASK ABI2 PRKCI MEF2D SELENBP1 KLHL32 TUBGCP4 XRCC2 CTSK SLF1 RHBG ZC3H6 NPC1L1 MCU BLOC1S2 CDC45 CCDC134 BPGM PLEKHF1
ZNF451 PARP10 TESK2 EXD2 ZNF576 CLDN6 PLEKHM3 ABHD14B FABP5 STK10 HMGN4 ARMCX6 PROZ CFAP418 FAM50A LEMD2 FBXO15 HPS6 UCK1 NOS1AP POMT1 THAP5 CRTC1 SLC15A4 MED21
LSM7 UBR3 MIR4517 DNAJC9 UBE2K MCRIP2 UGCG ARMCX3 PUSL1 CFAP43 LOC440944 PRDM10-DT LPIN3 RABL2A BAG4 HS1BP3 ZNF251 TMEM43 ARPC4-TTLL3 PRPF19 RPL36AL SNN CAMSAP3 SMIM15 LAS1L
CRKL TSNAX-DISC1 PSMA7 LCK SKAP2 GTF2A2 KPNA5 TANC1 TCTA DDX19B IKBKB VAV2 TMEM91 DHCR24 FADD UBE2S SIRT4 APOOL ATP6V1E1 EFR3A CEND1 ABCB7 EMC3 DPY19L4 TRIM32
TAF1B SLC71A2 SLC36A1 MIR374B ARF6 RBBP9 TPST1 PKP3 CPNE3 ZFP14 CLCN7 SRGAP1 SUPV3L1 ERI1 TM9SF1 CTSC PHKB F5 APOE TTC17 GPKOW SEC22B MLXIP RPL28 LOC100133091
OAZ2 NCSTN RABGEF1 FBXO32 HACD3 PPP1R12C RBM4 SPIN2B MIR146B HIF1AN CYP4F2 GIT1 SLC38A4 C5orf15 NCLN TMEM44 MIR574 MSRB1 FAM86C2P TASOR CCT6A MACROD1 METTL9 COA4 PPP1CC
NANOS1 SLC35G2 NIT1 TEX264 BTG2 SEPTIN7P9 LOC440288 EIF2AK4 RBMS1 ULK1 CHLSN HSD17B10 SIRT2 COQ8A LOC100507250 ZCCHC4 ZSCAN2 TAF13 PNRC2 ESF1 GPX1 FGFR1OP2 USP4 CHDH TINAGL1
MIR484 ZNF3 SFN TRNP1 TAS1R1 DUSP6 DNAJC25-GNG10 NSDHL NR3C2 ARL16 ACTN1 COA7 DR1 RHOV RBBP6 NSF HSPA12A EVA1B NAXE STAG3L2 TRAPPC13 CHMP2B IKBKG COX19 UBE2D4
TYSND1 LOC400084 PGBD1 ITGB1 LOC100507567 DPH3 SLC9A3-OT1 SYNCRIP OSBPL7 TAOK2 PRPSAP1 TSPYL2 PPWD1 TRIM52 MYL9 SYT5 CCNYL1 GEMIN5 EFCAB7 CCNA2 NASP TMEM139 NEDD4L TRAK2 NDUFAB1
EIF2B1 ATG7 TYW3 CCDC122 LOC729852 DLEU1 MGAT2 SLC19A1 GLMP SP1 COP1 APEX1 MAN1A1 DIAPH1 MIR4688 SLC30A3 LYRM7 IER5L MYLK-AS1 CEP295 SNX9 NKD1 SACK1D DCTN5 LOC730101
HERC1 ARPC3 ATXN7L3 ZNF594 MARCHF6 SEC24C LOC646851 ANKRD34A GCNT3 EPB41 MYNN CYP51A1 USP42 CLIP2 UBQLN4 TMEM35B LOC100131655 H1-10-AS1 CMYA5 ZNF765 LINC00574 ERCC5 ACP1 DCDC2B PDE3B
TCF7L2 TTC16 REL RBCK1 CPN2 FAM120AOS RNF20 SNHG11 TEAD3 CSNK1G3 GFER SUDS3 SLC12A7 PCSK5 CKAP4 ABAT SPTY2D1 ASH2L GMPR2 LOC729176 CDK12 ACYP1 SNRPD1 ANAPC7 FBXW9
ETF1 RABIF SCFD1 BAIAP2 SLC49A4 PPFIBP1 CTH ABCG5 ALKBH4 ATG2A OTUD5 EIF2D KIF5B LOC644246 MMACHC MMS22L MRPS18A H1-10 MRPL49 SELENOT CORO1C UCKL1 PGBD4 CALM1 MIR200A
RNU6ATAC RSPH6A TRMT5 BTD GTPBP4 FRMD5 LOC153684 KATNA1 PDCD2 GABARAPL2 ZCCHC14 TPR HNRNPUL2 TFAP2E RPL13A ASB3 MTDH SLU7 MTAP CREB3 TRIP4 RPAIN CHD4 TRAPPC8 FCF1
RAB11FIP5 MROH8 GINS2 IRAK1BP1 DDX52 RNFT1 EIF4A1 DEPDC1B BNIP3 DNAJA3 EIF3E FBXO22-AS1 THADA HSPA13 NIPSNAP3B U2AF1 GEN1 SCO1 ASGR1 FAM110B EFHD2 FCHSD1 KAT6B ATP7A ENTPD5
LRG1 MOSPD2 ASF1B SMYD3 USP10 ISCU SLC35E3 PPCDC SCAF4 ABCA1 P2RY8 MINDY2 RFC4 KCTD5 VPS35L MPI S100A14 NPHP4 KLHL24 ATP5MC1 TMEM25 NEDD1 HSD17B2 HOMEZ N4BP2
BLOC1S1-RDH5 HSPA5 UBN1 OGFR TUBB4B LOC100129196 POFUT2 NTPCR POLE4 NPLOC4 LOC401052 FLVCR2 MAP2K1 TMEM87A C12orf60 KXD1 NOTCH2NLA ARL3 SH3GLB1 EIF2S3 SYDE1 H2AZ2 WASHC2C NCK1 SMPD1
ASAH2B ELOVL6 EDRF1 CNIH4 RCHY1 GBA1LP RNF19A MIOS APOB ACAD10 SMAD5 ZKSCAN7 MATCAP2 MTNAP1 IRF2 PRIM2 GJC2 PPP2R5A MTMR2 TP73 ARHGAP27 BRD8 POLR2J3 LOC100507266 ZNF547
KHDC4 SSBP1 FUNDC1 CDK11A TOMM20 BGN BORCS5 SLC67A2 SRPK2 C2CD4A BTBD1 MCF2L MSH2 LZTFL1 G6PC3 SH3TC1 PRCD NDUFAF1 COL4A5 MIXL1 COX18 EIF1AX RANBP9 ZNF286A USP24
C9orf85 VPS35 UNC93B1 BORCS8 TPRG1L SMIM8 PUF60 OXLD1 SHMT1 LOC100128164 PCED1A EIF3A DHX36 ARHGAP29 ABCC1 SMPD4 PCBP1-AS1 WDR31 LGMN NUDT8 BRMS1 THSD1P1 TMEM167A ZNF280C DDB2
TAFA4 ZFP82 DTL PSMC1 USP18 PLEKHA8P1 UQCRFS1 PTPN4 SNHG9 FHIP2A CDK4 PIP4K2A EFCAB10 FRY DNM1L LAMP2 FZD1 USP15 MIR339 ERCC2 C4orf36 ATP1B3 CARS2 PHYHD1 MIR181A2HG
NDUFAF7 MAD2L1 SLC9D1 CDK8 GCAT AFP GANAB SLC7A6OS NUP210L TUBD1 CCT6A3P SLC48A1 PUS7L MCUB KLHL2 MTERF1 ZBTB11 LOC100506844 LRWD1 NICOL1 ZNF18 SUV39H1 LOC100287036 ACOT8 BLOC1S5-TXNDC5
MSH6 RALGAPA1 CTSW TEKT4P2 VCPKMT TRPM7 GOLGA2 CNOT3 ZCCHC10 MBL2 EDEM3 OSGEP PEMT STX12 ERLIN1 KATNAL1 TRIR MFHAS1 MAP3K20 HAGH FDXR MIX23 RAD18 MXRA8 DNAJC21
MED30 CEP170 BUD13 DSCR9 TDP1 TOP1 SLC5A6 NIPSNAP2 TYRO3P RPS23 UFL1 MORC2-AS1 HBA1 IFT46 ZNF620 CDA SNRPD3 NEXN SLC26A2 BCL2L2 LOC100507246 EFNA4 MOCOS FCER1G GPBAR1
GFI1 NDUFB5 KIF5A HSF2BP PI4K2A FAM53B RPP25L CDC42BPB SF3B5 DRAM2 UTP23 SLC35A5 TERF2 SH3BP2 TRIB1 UBA3 C15orf61 ANKRD27 ZNF273 SLC35A3 DDX11 SPAG16 RAB3D FLVCR1 TMEM68
COASY ATG4B GPRC5C CMTR1 CHAC2 FBXO21 ERMARD HECTD3 ZNF417 NUP54 SPEF2 ZFP36 DXO SNHG7 GPR162 GTF2H5 CDK5R2 ZFAND6 EPPK1 TMEM65 LINC00612 ZNF764 IRF3 RUNDC3B DIPK2A
CNOT9 GPALPP1 MAX FBXO41 BRK1 PTTG1 ZBED6 METTL2B CHAF1B EXOC5 ABHD1 NDUFB6 PSME3 ARMC1 ABHD17C ARPC5 PSMB1 ZNF296 ZFYVE1 KIF3C ZRANB2 JMJD7 MAGEH1 DSN1 DHTKD1
TMEM131 VDAC3 ZBTB1 GGT5 VPS37C FAM53A E2F8 DNAJB9 MICALL1 GOT1 RPP25 ABCA7 MCCC2 SCAMP1 ZNF519 RPL30 NDUFB10 FAHD2A SYVN1 GART CABYR MPZL1 NT5C3A ITIH2 TRAF4
CYB5D1 SRPK1 FN3K PPP1R12B VEZT PANK1 CCZ1B MND1 SPATA24 ZNF184 AKR7A2 SLC7A2 PPFIBP2 NHERF4 TMED7-TICAM2 NRM CHERP SHC3 MIR423 FLJ33065 PDIA6 HSDL1 GLCCI1 SNORD36A PCGF5
KYNU ENOSF1 POP1 KDM2A ZNF844 JAK1 DGAT1 TVP23C-CDRT4 C2orf69 BIRC7 RBM17 TUBB6 SNAPIN TM2D3 LOC387647 IRGQ MAF1 PEX12 B4GALT1 TBC1D19 APOBEC3C MAP3K11 PDF RUVBL1 NDEL1
SELENOK ZNF486 S1PR2 EMBP1 GPS2 CROT ALKBH5 POLR1A SURF2 ACBD3 ZNF714 KANSL2 TBC1D2B HPCAL1 PFDN5 ZNF568 ZNF446 CARHSP1 FBXO38 MTMR4 NDRG3 EPC2 CHST12 TUBA4A HSD11B2
CCNK ATMIN COX14 TBC1D8 HLA-E TENT4B ITSN2 PPME1 ARHGEF2 RNF25 LMF2 TAF1A TTPAL RNF149 GOPC WAPL ETHE1 C1GALT1 ARSG XAB2 PAQR8 ZNF789 FAM219A EOMES SLC2A10
RWDD1 PRDM15 TM4SF5 CAPS LOC220729 H2BC4 FKBP7 ITIH3 RPL27 NDST1 NPHP3-AS1 DCLRE1C NUCLEOLIN NUFIP2 TSC22D4 ATP5F1B PLXNA3 SLC25A37 IL17RE EIF3L ABHD17B SLC66A2 UROS CDH1 MTERF2
MIR4467 RNASEH2A KIAA0586 SLC39A13 MON2 EIF4E2 LOC100507053 GNPDA2 METAP1D GDF15 PCCA TMEM184C TNFAIP8 PRSS8 SNORD119 PSMB4 LOC728752 LPXN METTL3 PRRC2C UTP14A STXBP4 PARPBP ARPC5L FUCA1
GGCT ACSM5 OSR1 HCFC1 ZNF397 AGTPBP1 SPDYC LOC100506668 TNIP2 CAVIN1 ORC2 SNRPF SMIM24 GMPS ATP6V0D1 D2HGDH MIR4519 TFG TEP1 ZNF682 SIRT1 TFIP11 DCAF16 PIGA SDC4
NEU3 PIP4P1 LOC100507634 RECQL4 PBK ICE1 PHB2 PORCN HMGN1 ZBTB7A GOLGB1 NRF1 ATG12 MRPL58 YWHAH C2CD3 INTS10 SLC28A1 SPSB1 SCAP P4HA1 TPRKB POLA2 UBA6 H2BC10
HMGXB3 ZNF626 WFIKKN1 LOC81691 KAT2A SRSF6 CNBP TATDN2 KIF11 CD2BP2 HADH EARS2 DUSP10 POLR1C TOMM34 C18orf32 LRRC8A TMEM98 RAB8A MELTF ENPP1 SPA17 HAUS5 JRKL ACTR6
TNPO2 ZNF883 PIGN DPEP2 APPL2 PRH1 FAM168B ASL VPS33A SLC1A5 ASCC2 LOC100289511 CLCC1 SRC GEMIN2 RFC1 ANKRD10 WIPF2 YTHDF3 H2AC20 PPL MIEF2 F8A2 NBPF3 ZNF326
ZNF343 CSTF3 SDHB CEMIP2 NPC1 PEPD METTL27 SNORA26 ANKRD39 STARD3 ZMIZ1 CCT6A2P FOXRED1 CD68 NDUFS6 DIP2C-AS1 NOCT DSP CNOT4 HAT1 MIR320A SMCO4 TMX2-CTNND1 PMEL RNF8
CCDC71 CEP192 KLHDC4 ENPP3 CMIP TRPC4AP GINS4 IFTAP ABCC3 SAP30BP TMEM105 LOC100505894 SYS1 PKN1 IKZF5 ACSM2A NR1I3 ZNF709 MAFF EIF2S2 TMEM63B CCNE1 LPP-AS2 ATRN DOK4
PROSER1 LRRC58 SLCO4A1 CEP350 MRPL55 AGRN EIF2B3 E4F1 KNOP1 ADCK5 VEGFB BAP1 ULK3 PIGG TLDC2 CSTF2 UBTD2 B4GALT7 SUPT5H VPS33B TRIM21 PDCL3 SLC9A5 C6orf52 ZNF543
COL2A1 EWSR1 SNRPA FRMD6-AS1 MIR153-1 SPTSSA UBAC2-AS1 PDGFRL ZNF773 METTL4 ZNF747 SLC19A2 INTS7 DHX57 DRG1 STYXL1 TM4SF1 MRPL37 HNRNPL MIR4453 SPMIP4 TXNRD2 ENTPD4 H2AC16 ALDOC
TPGS2 RPL7L1 STK17A NDOR1 NAA25 ZSWIM8 REL-DT BOD1L1 TELO2 UBA52 CREBRF RETSAT RAB35 GCFC2 TIGAR MAP7D1 ASXL2 DUSP14 RPL32P3 NT5C3B KIF14 TRA2A MED25 DLL4 GPR35
PHAX AGL BZW2 TDG TMEM39A LYRM2 GPC6 FMNL2 PPP2R5E UBR5 LRRC40 AGGF1 RABEPK GRHL1 PPID ACTR2 UVSSA ACY1 ATR GALNT10 KPNB1 FBXL3 YARS2 TPT1 YBEY
ZNF836 AHSA2P FAM162A YJU2 ARFGEF2 C22orf23 RNU12 WASHC2A CTCF CENPP RNF213 FLJ13224 GORAB DCAF15 TECPR1 RASA1 SEMA4B SERPINA4 TRIM44 MDH2 MYH9 FGFR3 DHX8 UQCRH LOC400643
DHX38 MLLT1 MRPS28 TMEM268 CHCHD7 ALAS1 SGF29 WHRN RPL26 DPH7 KPNA4 TRIM23 ZNF394 B3GNT8 EPS8 POR LLPH SMC4 NOB1 NQO1 ERRFI1 ASF1A L3HYPDH ZNF614 TRMT1L
HP SOX9 BTN2A1 KDM1A KAT7 NPPC TRAPPC11 FOS ZNF14 INPP5D CDR2L CENPE MARCHF2 SORBS1 TOP2A DCK SPRN PEX6 ZSCAN9 SKP2 CIBAR1-DT NAT10 RUSF1 ARID1A LOC407835
RHBDF2 SEL1L SCAF11 PTBP1 TMEM69 CCNJL RPL7A POP7 ARPC4 SPHK2 ENPP7 PCYT2 RABL6 TIMM17A SLC25A16 LOC100133991 HSPH1 THPO IDE DHX37 SELENOS RANGRF SH2D5 DPH6 NHLRC3
GPR151 CD7 SIX1 SPPL2B CREB1 SCLY LCA5 TP53BP2 ADAT1 LOC100131564 SLAIN2 PEX16 RPL35A CCDC137 SLC7A5 LOC100289019 C11orf71 LDHD NEMF PISD PINK1 NUDT16 ATG101 CNTROB SLTM
TXLNG RBSN PRH1-PRR4 FAHD2B DGKK TBCCD1 KLHL11 HACE1 IRAK4 ARRDC2 ACOT13 ANPEP NEIL2 UTP11 PTGDR2 MLXIPL PSMD10 ING1 LRIG3 MIR4804 ITGB3BP NCOA4 SEMA3G NFYC COPS5
ZFAND5 LINC00479 ZNF566 GOLPH3 XYLB C15orf62 CCDC61 FBXO9 ZNF559-ZNF177 GPD1L ZNF770 TNFAIP8L2-SCNM1 MFSD1 NKX3-1 ISM1 GGPS1 TMEM267 VMA22 KRT19 MIR3605 OSER1 PEX39 LOC338799 SARS2 MIR555
EGFR RBBP7 NOP14 EBPL PARP16 CRAT LOC339874 USP8 ART4 VPS4B TENT4A NDUFA1 TEC PPP1R7 ZNF629 CHAF1A MSL3 G6PC1 SARNP EPS8L2 ASB1 SNORD38B WDR19 FAM47E-STBD1 AHCYL1
TSR3 GOSR1 GNS IARS1 INIP BBS10 H2AC14 UBR4 POLE3 ACO2 ZNF408 POLR2D SCARNA2 MAPT SNHG10 KATNBL1 RAB5B CDC42EP2 H2AC13 IFIH1 CCT7 RPL10 PEG3 AXDND1 ARRDC4
CTR9 PTS RTL10 SCG5 PDGFC CCNP FGF8 LSM1 RAB18 MIER2 AVL9 KLHL5 TTF2 CDH2 POLDIP2 ARF1 CCDC32 UFSP2 BLVRA RBM33 KIF13B ZNF443 SEPTIN10 TDP2 SLC38A1
ZNF33A RPE CEP104 ARSI RNASEK UBXN1 TPGS1 HNRNPA2B1 SPATA13 LRRC42 PSD AKAP5 CHRNA5 STAU1 PPDPF LRRC57 LOC100505681 STAM2 MAP3K8 CISD1 LOC339290 STX10 GPX7 NOC3L PPP1R15B
SELENOM KLHDC3 ZNF433 CEP43 ABRAXAS1 TAPBPL PPP1CA TMEM140 NAMPT TMEM132A CAPZB MYCBP2 RIN1 DAAM1 FANCL PSIP1 NFE2L3 SLC26A1 CDC50A CYP2U1 ALB APOC2 ZNF442 PCGF6 SKIC3
PYCR3 IDH3G MLF2 DLX1 FAM8A1 ADAP1 EED DUT AARS1 PAICS ZSCAN16 LAMTOR1 SMYD4 ANP32E LDAH ARL14EP CISD2 CHMP6 LOC255512 C18ORF21 SNORD94 MMADHC ZNF37A RPL14 CBX7
APOL1 RNF121 KRABD5 FDPS PSMA3-AS1 SPRY1 NAP1L4 STIMATE METTL1 DAGLA RPL10A CNOT7 GSTZ1 DNM1P46 C1QL1 EMC9 SS18L1 CILK1 NDUFAF6 RNF103 SNX14 SEM1 URGCP JMJD7-PLA2G4B COX6B1
CDIN1 LOC643339 LOC400548 RPUSD3 SHPK VBP1 ATRIP MIR18A ENO3 SLC35F5 PRPF4 SMIM11 AP5M1 APOBEC3B LOC100131234 USP21 ZNF551 CDK5RAP1 RYK FAM229B PPA1 DTNA PRR14 INPPL1 SNX13
MAP4K3 BANP ARL15 MT1E ZNF432 DANCR TAX1BP3 TSR2 SDF2L1 ABHD12 SUN1 COQ10B IRF1 UBAP2 IPO11 TASOR2 FLJ40852 OAS1 NBEAL1 EFCAB13 KCTD11 IL1RAP LATS1 RPL38 HAUS3
MAPK14 HAUS8 SCAND3 PEX13 ASPH HERPUD2 SERINC1 AHR SNX30 BCL2L2-PABPN1 TMEM214 RNF11 PCK2 HTT LTV1 MRPS25 CEP20 PURB ZNF180 CCNB1 PITPNA UCHL5 SNRNP40 C1QBP TAS2R3
TACO1 LOC100131347 BCL6 FKBP1A-SDCBP2 LOC100129858 UBXN7 APOA2 PHETA1 ROGDI NOM1 ASMTL-AS1 TCF25 PARP14 CCDC124 CKB LOC100507217 H2BC13 EDEM2 TPST2 TRMT61A MIR192 TANGO2 CIMIP2B ZNF300 CLTB
NDUFA11 TOPBP1 CYTH3 CD55 ZNF367 CDK6 PAN3-AS1 SUGP2 ACSS2 SLC25A39 ZNF17 SLC12A9 PYY ANKRD13C MAP1LC3B DIMT1 ISCA1 TMEM97 RBBP4 NPTN H2AC11 CASP9 PHLDB2 SLC25A23 IQCB1
TAF2 ESPL1 ZNF585B CEACAM1 GAR1 ZNF44 CTNND1 BTF3L4 SECISBP2 ZNF92 ZNF527 YEATS2 RPS6KB1 EOLA2 CYBC1 NAT9 REPS1 LOC100288069 VPS36 SLC39A4 HNRNPF SSB MRTFA LOC100131193 EIF4G3
ZNF264 TBX3 LEO1 ZNF503 SNX18 LAMP1 PMPCB SRBD1 LRCH1 STIL SMAD4 CRTC3 TMEM203 RHBDD2 ACTR8 ATF7 PIGP SUCO PRKRIP1 GDPD1 HLF ATP5PO SLX4 SLC51B CHSY1
PPP3CB FRMD3 RNU5D-1 SAFB2 CCDC169-SOHLH2 FASTKD4 LRRC8B CSK SCD ZNF830 CBX8 ARID4A ZNF212 DNAJC27-AS1 CHCHD5 ZFYVE9 TRIM13 CTNNB1 MIR4741 PML PRIM1 PANK3 RPUSD4 DNAJC7 SIN3A
YAE1 POLG2 XPC NUP42 UPF1 CEP85 ZCCHC8 GIT2 STX16 UNC5CL LOC100288428 GADD45A OSBPL3 GJB1 DGKQ BTBD10 TRIM4 THAP1 ZC3H15 LOC100268168 RANGAP1 ACBD7 COMMD1 ING5 PPP6R2
THAP3 GPX2 ZNF426 EIF6 RECQL SMIM26 CDC37 ZNF347 LTN1 FBL ZNF878 USP25 SLC2A4 ELP3 NPRL2 CENPF LRRC61 AK2 TBC1D22A CMC1 NISCH CRISPLD2 DLG4 NFE2L2 HCN3
PBXIP1 COLGALT2 C11orf91 HNF1B LINC02897 AFF4 MGC72080 CCDC18 OPTN KLF16 KLB ABCA11P ST3GAL1 USB1 ITPKA GNPDA1 RER1 LOC644656 ERAP1 PLK2 RAB1A LOC100134713 DIS3L2 MYO9A MDC1
GEMIN7 AURKA ARF5 YKT6 PCNA-AS1 LOC441242 SAP30 H2AC15 ART5 POLDIP3 DGUOK RANBP2 EXOSC9 PBRM1 RBM14 PDCD6 C11orf52 BLOC1S1 WDCP PROSER2 ARHGAP5 AGFG1 SLC25A19 TMCO1 HADHB
PAXX ETFA RBM5-AS1 LOC728392 CPEB4 ATP1A1-AS1 RNF113B PDSS1 ZSWIM6 VEGFA ZNF398 MAML2 FADS3 FAN1 ZNF580 SLC27A2 NOL9 EIF2AK3 POC1A ADIPOR2 PECR FAM91A1 LYSMD3 WDR7 AFG2A
CHMP1B HSD17B11 KANSL3 PRORSD1P AHNAK2 TOR1AIP1 THUMPD3 IL13RA1 ABRAXAS2 TIMP1 EZH2 SF3B2 NUP155 DFFB MRPS26 MYSM1 CNDP2 CCNJ MPP1 NCBP2 JRK PNN DAO SOX4 PPP4R2
ATP8B1 OTUD7B WARS1 LIAS NDUFA9 HM13 PTPRJ ARRB1 ERP29 MAST2 USP6NL LOC100499177 CPB2 ZSWIM3 MGRN1 YWHAB RPL3 PIAS4 VPS4A FLJ37035 SRPRA TXNDC17 KDM2B ZNF707 GCNT2
MAPKAPK5 BCL7A GASK1B SNORD57 PFDN1 LOC100129961 INCA1 PACSIN2 DCTN6 ACSF3 CINP MANF ADAR PLCD1 CDC14B PIK3R1 SUMO1P3 RAD51C CIAO1 CKS2 PLPBP DDX50 PIGW RILPL1 MTCH1
LOC100507240 TTLL3 NFYA PSMD7 ARL1 LMNA PABIR1 AIP TRAIP ALG6 STX4 HSPA9 LOC100288846 CCDC66 SLC37A3 INTS8 LOC100131067 MICOS10 SNORD102 MCM8 MIR30E SYDE2 P3H1 FAM114A2 ZNF600
DPH5 ZSWIM7 PDIA4 NFATC2IP SMAGP LOC100505826 GON7 ZNF45 SMOX MRPS22 ARMC7 RELCH PCLAF PTCD3 CDC26 NSMCE3 CDT1 DTYMK GUF1 ABHD3 EFHC1 LOC729156 SRP14 HEBP2 RAB13
NOC2L MXI1 MYDGF WWP1 TXNDC12 COXFA4 PEX3 TCEANC U2AF2 HNRNPH2 AGO1 SLC2A13 RPL27A IPO13 MICALL2 CYRIB ZC2HC1A RAB40B UNC93A MED4 PAFAH1B1 NCOR1 PGD LGALS3 HSD17B1
P4HA2 RPS9 NET1 CEBPZ KDM5B ATP10D CDC5L SP100 ALKBH2 ARL5A PRIMPOL SLC9A7 RASL10B C1orf35 PIGT LRRC20 MIR4750 SLC3A2 MAPK8IP3 GTF3C6 LAMC1 GTPBP8 CCDC43 SRFBP1 SHARPIN
BAZ1B MESD STAT5B PANK4 H2AZ1 SOX12 CUL3 AKAP14 FAM43B LONRF1 UROD IMPA1 LDHA RCN2 IAH1 ZNF234 KTN1-AS1 PHF20L1 USPL1 NANP SDHAF1 ORC3 BIRC3 MAP3K15 BMS1P4
RAMAC NMT1 TUBA1A ZNF484 LETMD1 SLC39A14 LINC00324 PNISR TNKS2 NOP58 DHX15 ACOT1 MYLK3 EXOSC6 KIDINS220 CCDC107 PIGK ABCC4 LOC440434 RPS24 ZNF628 EOGT NR5A1 SMU1 SURF1
ATG10 VMA21 HTATSF1 THOC1 NDUFB2 MBD2 LOC401588 GKAP1 NUDT1 ANKRD65 CLNS1A MTHFS SUSD6 SLC38A2 WTIP GINM1 INSIG2 RPRD1B MARS2 TTC1 MIR4651 NFRKB CENPL HERC2P2 BEST1
BCRP3 SMURF2 ZNF512B ADH6 FIBP GTF2H2B ANAPC13 ZC3HC1 STK16 MNS1 FAM226A LAD1 RAB42 SNORA24 FBXO25 SIKE1 CAMK2G TATDN1 ZNF280A TRIM25 SNRK GDAP2 AKR1A1 MMAA ZNF621
MIR3651 SH2B2 TAB3 ZNF155 C5orf34 DTWD2 USP30 FBXO5 MAFB CFL1 PTCD2 EPN2 ABCC10 GFM2 TSEN15 TMEM106A RALY LOC100272228 SP140L GABPB1-IT1 CLASP2 LATS2 TPX2 CAMK1 LNX2
RBM19 BRF2 KRT8 MIR144 ADHFE1 TIMP2 LOC145216 MYL12A LOC100505783 CKS1B CSTB CALR SUFU CORT ENKUR USP3 COX7A2L RHBDL2 MSANTD3 CDK18 ABCB6 NOC4L XPNPEP1 BBS4 FXR2
EIF3F PITHD1 ELOVL7 CDIP1 MRPS18C LOC340544 USP7 ATF7IP2 CTNNA1 ZNF524 PTPDC1 ALKBH1 TCF3 ETNK1 TECR ZNF271P LOC647979 MATCAP1 ELAC1 ALDH6A1 CSRP2 ALG12 RNF10 HTRA2 LOC729506
PPP2R3C PPP1R21 RHPN1-AS1 LMBR1 PGM2L1 ZXDC ZNF582 ZCRB1 IFRD1 TOMM20L GNG10 IGFBP7 MRPS14 MIR152 CCT8 PIM2 MIS18A MPV17 POMT2 PNPT1 IFT122 PHIP LRFN3 CBLB STIM1
RPS14 MXRA7 TEX2 RHOBTB3 LOC100130522 NKTR DHX34 IFT70B TCEA1 C3orf80 LOC283050 LOC550643 TBCE IFI30 SH2B1 BIN3 PRMT3 SHLD2 ABHD10 TMED6 SDHA DHFR STMN1 LAP3 NPM2
UBE2G1 SDCBP MAGED2 SLC25A32 RAD54L IFNLR1 MDH1 PSMA3 NRARP CIRBP-AS1 TPM1 TFF3 TACC2 DDX54 MIR1237 METTL22 RNMT SEC62 NXF1 CIB1 RBP1 MTG2 ZNF701 INPP4A NDUFS8
PSD4 DDX31 SNORA17B ZNF846 TSG101 DNAJB11 TLL2 FBXO31 ATF1 ITGA1 MPHOSPH6 GNL3 SLIRP METTL16 OFD1 RAB4B-EGLN2 TTC36 DDX46 LIN7B ANXA2R NCBP1 PLA2G15 TMEM138 POC5 ZIM2
SNORA66 LOC645431 SLC35B1 ZBTB43 B2M ERCC8 GAN GON4L PJA2 UTP20 CLCN3 KLHL12 DDO ZNF425 WDR44 PARP2 BCR SERBP1 MICAL2 CD59 NDC80 DNAAF8 LOC400927 TEX9 LIG4
RAB4B ADSL AGAP2-AS1 MIR3917 COL20A1 SNAI1 FAM86EP RIOK1 CAMK2D NEURL4 SMARCD2 PRMT5 RNF185 YPEL1 F7 HCFC2 MCRS1 PNPLA6 TAF7 GGA2 DPY30 COQ9 MCL1 MKRN2 SUV39H2
CEBPD FAM216A UAP1L1 ZNF460 TMEM258 DERL3 TEX30 GGH AKAP8L LOC645166 ENTPD6 ABTB3 RNU5E-1 PARP11 ZNF501 SLC35B3 BATF2 KBTBD6 URM1 BFAR PPM1G MIR3138 ESRRA TRMT10C AAK1
LOC100129361 MIR3936HG SDHAP2 BROX GUSBP11 PSPC1 APMAP CRYL1 TUSC2 MKNK1 FBXL12 FAM226B C17orf58 CDPF1 SEC23IP RTCA NOL10 PRKDC A1BG LOC100616668 EIF4G2 CPSF4 NMNAT1 ZCCHC3 REV3L
SLC9B1 SUGT1P3 NACC1 GANC NAA16 EFCAB14 ERLEC1 ITPRIPL2 SPRY4 C8orf44 PLIN3 FGD1 RAB12 DRC4 AKR1B10 POLR3C IDH2 PTMA MIIP LMTK2 EIF4EBP2 TRADD DNAJC25 PMVK DNAL1
MED11 THAP10 ARL6IP6 TGFBR2 GATC AREL1 C19orf48P SRSF10 TMTC2 ADD3 TUT7 TBC1D10A RTN4IP1 FBXL21P ZNF8 GAB1 COPG2 ZFYVE27 SWT1 BTBD8 CEP41 ZNF322 CEP72 ATXN1L WRNIP1
EEF2K INTS4 PPP2R5D GGACT UPF3A PMF1 CETN3 MRPL9 FLAD1 WDR77 AGBL2 DCAKD TRUB1 GXYLT1 TXN2 ERGIC3 POMZP3 RAN SLC25A12 LSM11 GRPEL2 PLAC8 SBK1 PSMB6 PAPSS1
FBXW8 LOC100288842 BTG1 SSNA1 MICOS10-NBL1 ELF3 C19orf33 SEPHS2 SGTA XRCC6 SWAP70 DNAJB14 ZNF48 TOR1AIP2 PPP1R15A ZNF274 DRG2 ERCC1 LRP8 MCAM ST7-OT4 RPS25 ZNF207 C11orf65 ANAPC4
DHX9 CHCHD1 CYP2W1 SETDB1 KIF9 MAFK YBX1 LTC4S PIM3 LRRC46 INPP5A UCHL3 CASC2 LOC100506866 PYGM TMUB2 PES1 EME1 MRPS6 SSU72 MSL1 DNASE2 RBAK SEPTIN7 CCDC87
LTO1 DTD2 AHSA1 MAN2A1 XPA AIMP2 CSNK2A1 SS18L2 ARPC1A FN3KRP PI4KA LINC-PINT LOC113230 CST3 TFAM COMMD6 GSTCD FRMD8 IK FSBP LSM3 TMEM278 LOC100506810 RPL22L1 VASP
LRRC1 RPF2 CCNI RBMS2 F8A1 RLIM ZNF26 TMSB4X PRICKLE3 SEC31A CKAP2 NOPCHAP1 CDADC1 TBK1 IRF9 TAS1R3 TLN1 TXNDC16 SLC22A11 CITED2 LYN SEH1L U2AF1L4 RPS29 SERPINC1
MAPKBP1 WDR73 CENPC CKMT2 OAZ1 SLX9 PRKAR2A EIF2B4 PRMT1 AIRIM EEF1E1-BLOC1S5 ATF4 MT1H USP13 SLC35G1 COMMD8 GIGYF1 PRKACB HOGA1 AFG2B RTKN HACL1 ACOX3 CCDC34 NBPF11
LOC147804 CEP68 CEP112 WDPCP EPHA2 CHTF8 GEMIN6 POLR1H WDR24 LRPPRC APOBEC3G MICU1 SNORA57 WDR76 IL17RB ZNF737 RAB23 EMC7 PDIA3 WNK4 CCDC47 PRPF38A PSEN1 ZNF267 THAP9
IFT52 FAM32A PTPRK COMMD9 TXNDC9 HAAO PURPL DOCK5 MBLAC2 SERHL2 ABHD8 LMBRD1 EAPP ZKSCAN8 HMGB3 ZNF91 AKT1S1 NUP85 ASB7 KPNA2 TIPE2 METTL17 ATXN1 ANLN PSMB7
ODR4 EIF1B CCDC191 ERO1B BCL3 NDUFV3 GFOD2 CD151 C8orf76 TSPAN14 TRPC1 MAP1B RNF2 RBM41 STAG3L3 FEM1C C2CD2L L3MBTL1 L3MBTL2 ACER2 PRPF38B COPS7B LMNB2 RBPJ TIPRL
ZNF256 LOC100287015 HAX1 SLC39A9 CCDC6 HYCC1 SPINK4 ZNF669 PCOLCE2 KMT2A SLC35D2 NDUFA10 DNAJC28 DLGAP1-AS1 FAM149B1 RPS2 MPG DEDD ESR2 WDR48 LGALS8-AS1 SART1 FAM234A TNFAIP3 DIXDC1
RNF114 PIMREG MRPL47 LYPLA2 RAF1 NDUFA12 GABARAPL1 MRI1 PRKAB2 ACTR10 DNAJC11 SNORA15 PEDS1-UBE2V1 CBL ACAA2 HJURP COPS2 COL4A6 NDUFB1 OXSM NMRK1 C3orf38 SBF1 MYBBP1A DCTPP1
BIRC5 AQR MIR20A ZNF205 ATF2 LOC100271836 UBE2V1 CFAP184 TPK1 E2F2 ANKH PLSCR3 RAPGEF5 DNAJC27 DDX6 ZNF740 LSM14B PARN MRPL22 SIRT6 NDFIP1 AAMP DIPK1A SP110 KLLN
BKGD ELL3 IL17D CLDN19 RUFY2 SLC25A40 C5orf22 ARV1 AJUBA LOC729013 TARS2 IDH3A CENPW INPP5E RARRES2 TRMO TXNDC11 TMEM245 CEBPA PRDX6 FSAF1 RPL23AP7 GDF7 NIPA2 WASF3

Gene list: POLR2A HepG2 hg19
